raloxifene
Homo sapiens, DSigDB

Evidence: text mining of abstracts

Genes named with it (33):
- AOX1 (aldehyde oxidase 1): PMID 23918666, 23918666, 22996261, 24824603, 24156774, 24406683
- BCL2 (BCL2 apoptosis regulator): PMID 20447057, 21573987, 20945400, 22260523, 24516352, 24726471
- BEST1 (bestrophin 1): PMID 21774365, 20687153, 20601292, 23281041, 21774355, 23092698
- BTF3P11 (basic transcription factor 3 pseudogene 11): PMID 21536255, 20963556, 23873632, 19948337, 21050847, 21519319
- CASP3 (caspase 3): PMID 20945400, 19745773, 22480687, 23385821, 22965848, 21420980
- CCNL2 (cyclin L2): PMID 20564133, 24253314, 23588749, 20956826, 21666713, 21395502
- CEACAM1 (CEA cell adhesion molecule 1): PMID 20036346, 25037077, 21660558, 23632659, 21617993, 22762129
- CYGB (cytoglobin): PMID 22112384, 21303923, 22421793, 22909231, 22942318, 20812728
- CYP2B6 (cytochrome P450 family 2 subfamily B member 6): PMID 21997754, 21767526, 21303923, 22909231, 22909231, 22942318
- CYP2C8 (cytochrome P450 family 2 subfamily C member 8): PMID 21880792, 20459297, 21493749, 22859722, 22859722, 22859722
- EGFR (epidermal growth factor receptor): PMID 23842642, 21666713, 24689036, 24015958, 20664987, 24782323
- EPHB2 (EPH receptor B2): PMID 20945400, 23471663, 21536054, 24782323, 20372779
- EREG (epiregulin): PMID 24697167, 20447057, 20083158, 20083158, 23639488, 20419096
- ESR1 (estrogen receptor 1): PMID 19819155, 20145354, 23664736, 20190360, 20190369, 21741883
- GYPE (glycophorin E (MNS blood group)): PMID 21937736, 22661630, 22661630, 24399855, 24399855, 24399855
- HLP (hyperkeratosis lenticularis perstans): PMID 21997754, 22112384, 21767526, 20405834, 20405834, 22421793
- IGFBP1 (insulin like growth factor binding protein 1): PMID 22170716, 21285152, 19048282, 20207825, 22319035, 20843951
- IL6 (interleukin 6): PMID 21372495, 22311517, 24456369, 21159208, 19533603, 19533603
- INS (insulin): PMID 23638622, 23263929, 22077482, 24311443, 24641458, 21185374
- MAPK3 (mitogen-activated protein kinase 3): PMID 22480687, 22480687, 20686605, 21536054, 21536054, 22683727
- MERTK (MER proto-oncogene, tyrosine kinase): PMID 22453024, 22212320, 21742056, 24782323, 24726471, 20372779
- PGR (progesterone receptor): PMID 21473058, 21184272, 23665515, 21185374, 23171676, 24481452
- PTH (parathyroid hormone): PMID 20034599, 21069410, 20621892, 22572963, 20189664, 24722767
- RALA (RAS like proto-oncogene A): PMID 23871851, 20839286, 24939720, 21912817, 22841776
- SHBG (sex hormone binding globulin): PMID 20096825, 22319035, 22077482, 20843951, 23786776
- SOST (sclerostin): PMID 21660558, 22451221, 24964310, 22338309, 24615483
- TCP1 (t-complex 1): PMID 20532481, 24515577, 19757416, 21753740, 24081731, 22099387
- TNF (tumor necrosis factor): PMID 21513812, 23221506, 22067277, 22480687, 22845341
- TNFRSF11A (TNF receptor superfamily member 11a): PMID 21824859, 24964310, 22338309, 24615483, 24615483
- TNFSF11 (TNF superfamily member 11): PMID 21536255, 19948337, 21050847, 24942322, 20938747, 24964310
- UGT1A10 (UDP glucuronosyltransferase family 1 member A10): PMID 21859377, 21859377, 21859377, 23499758, 23499758, 23499758
- VEGFA (vascular endothelial growth factor A): PMID 22066937, 20590611, 19828145, 20017619, 20686605
- XDH (xanthine dehydrogenase): PMID 21939274, 24824603, 24824603, 20888885, 24406683, 22404107
